# arachidonate secretion

Organism: Danio rerio
Source: Gene Ontology annotations
Aspect: biological process
Evidence codes: IEA electronic annotation

The controlled release of arachidonic acid from a cell or a tissue.

Genes annotated directly: involved in, IEA (4):
- pla2g12b (phospholipase A2, group XIIB)
- pla2g3 (phospholipase A2 group III)
- proca1 (protein interacting with cyclin A1)
- pla2g1b (phospholipase A2, group IB (pancreas))

Identifier: GO:0050482
Synonyms: arachidonic acid secretion
Parent terms: is a icosanoid secretion; is a arachidonate transport
